Phenotype: dendrite branching variant
Species: Caenorhabditis elegans
Database: WormBase phenotype annotations
Description: Animals display variations in the number or pattern of neuronal extensions that carry afferent (incoming) action potentials towards the cell body, compared to that observed in control animals.
Identifier: WBPhenotype:0002648
Parent terms: is a dendrite morphology variant

Genes whose perturbation gives this phenotype (24):
- acp-2 (ACid Phosphatase family): (RNAi) WBPaper00043988
- anr-29 (ncRNA): (RNAi) WBPaper00043988
- C13A2.7 (Methyltransf_11 domain-containing protein;Methyltransferase type 11 domain-containing protein): (RNAi) WBPaper00043988
- col-120 (Nematode cuticle collagen N-terminal domain-containing protein): (allele) WBPaper00067613
- col-159 (Nematode cuticle collagen N-terminal domain-containing protein): (RNAi) WBPaper00043988
- col-160 (Nematode cuticle collagen N-terminal domain-containing protein): (RNAi) WBPaper00043988
- dma-1 (LRRCT domain-containing protein): (allele) WBPaper00060449
- dpy-5 (Cuticle collagen dpy-5): (allele) WBPaper00067613
- E04F6.9 (Periplasmic protein): (RNAi) WBPaper00043988
- egl-46 (Transcription factor egl-46): (RNAi) WBPaper00043988
- F07H5.7 (Activin_recp domain-containing protein): (RNAi) WBPaper00043988
- F35F10.1 (PAW domain-containing protein): (RNAi) WBPaper00043988
- hpo-30 (Clc-like protein): (RNAi) WBPaper00043988
- irg-2 (Protein irg-2): (RNAi) WBPaper00043988
- pals-27 (Protein containing ALS2cr12 (ALS2CR12) signature): (RNAi) WBPaper00043988
- pcp-2 (Peptidase S28): (RNAi) WBPaper00043988
- pef-1 (Serine/threonine-protein phosphatase with EF-hands pef-1): (RNAi) WBPaper00043988
- phaf-1 (PHAF1 protein T01G9.2): (allele) WBPaper00060449
- T16G1.5 (CHK kinase-like domain-containing protein): (RNAi) WBPaper00043988
- T24F1.4 (EGF-like domain-containing protein): (allele) WBPaper00043988; (RNAi) WBPaper00043988
- T24F1.7 (Small integral membrane protein 36): (RNAi) WBPaper00043988
- ZC443.2 (uncharacterized protein): (RNAi) WBPaper00043988
- ZK1290.10 (uncharacterized protein): (RNAi) WBPaper00043988
- ZK1290.14 (Ovule protein): (RNAi) WBPaper00043988
